Set: PMC10363146-41598 2023 38681 MOESM1 ESM.pdf-509-DDIT3 DDIT3
Species: Homo sapiens
Database: Enrichr library Rummagene transcription factors
Study: PMC10363146
Set type: gene sets mined from supplementary tables of open-access papers
Resource: https://rummagene.com/

Genes (24):
GCNT1 PRKDC DUSP7 ARFGEF2 TAS1R2 TRAPPC11 GABPB2 HIPK3 HSPA4 OLFM3 TMEM108 RBMS1 CPA4 OR10A6 NUDT4 DHFR2 BCL2L11 DLL4 ING2 TASOR2 FBXO8 DHFR FRK EDA
